Organism: Homo sapiens
Source: miEAA, miRTarBase mature

microRNAs (9):
- hsa-miR-5699-5p
- hsa-miR-6793-3p
- hsa-miR-6746-3p
- hsa-miR-376b-3p
- hsa-miR-149-5p
- hsa-miR-4632-3p
- hsa-miR-3655
- hsa-miR-4762-5p
- hsa-miR-376a-3p

microRNA set: CNTROB
